GO term: positive regulation of anthocyanin biosynthetic process
Species: Arabidopsis thaliana
Database: Gene Ontology annotations
Description: Any process that activates or increases the frequency, rate or extent of the chemical reactions and pathways resulting in the formation of anthocyanins.
Identifier: GO:0031542
Synonyms: positive regulation of anthocyanin anabolism; positive regulation of anthocyanin biosynthesis; positive regulation of anthocyanin formation; positive regulation of anthocyanin synthesis; up regulation of anthocyanin biosynthetic process; up-regulation of anthocyanin biosynthetic process
Parent terms: is a positive regulation of flavonoid biosynthetic process; is a positive regulation of anthocyanin metabolic process; is a regulation of anthocyanin biosynthetic process
Regulates: positively regulates anthocyanin-containing compound biosynthetic process
Aspect: biological process
Evidence codes: IMP mutant phenotype

Genes annotated directly (4):
- GL3 (basic helix-loop-helix (bHLH) DNA-binding superfamily protein): acts upstream of or within, IMP PMID:21551388
- TT8 (basic helix-loop-helix (bHLH) DNA-binding superfamily protein): acts upstream of or within, IMP PMID:21551388
- ANK6 (Ankyrin repeat family protein): involved in, IMP PMID:21395597; IMP PMID:27143545
- PAP1: acts upstream of or within, IMP PMID:21551388
